# A930001C03Rik

Organism: Mus musculus
Source: miEAA, NPInter mature

microRNAs (3):
- mmu-miR-139-5p
- mmu-miR-292a-5p
- mmu-miR-582-5p
